positive regulation of catabolic process
Schizosaccharomyces pombe, Gene Ontology annotations

Any process that activates or increases the frequency, rate or extent of the chemical reactions and pathways resulting in the breakdown of substances.

Identifier: GO:0009896
Synonyms: positive regulation of breakdown; positive regulation of catabolism; positive regulation of degradation; up regulation of catabolic process; up-regulation of catabolic process; upregulation of catabolic process
Parent terms: is a positive regulation of metabolic process; is a regulation of catabolic process
Regulates: positively regulates catabolic process
Child terms with annotated genes: positive regulation of autophagy (12); positive regulation of nucleotide catabolic process (1); positive regulation of protein catabolic process (11); RNA destabilization (50); positive regulation of mRNA catabolic process (51); positive regulation of glycolytic fermentation to ethanol (1)
Aspect: biological process
Evidence codes: IEA electronic annotation

Genes annotated directly (1):
- ofd1 (2-oxoglutarate and Fe(2+) dioxygenase domain-containing protein 1): involved in, IEA

Further genes annotated to more specific terms (74):
- caf1 (CCR4-NOT core DEDD family RNase subunit Caf1)
- ccr4 (CCR4-Not complex subunit Ccr4)
- cdc2 (cyclin-dependent protein kinase Cdk1/Cdc2)
- cid1 (terminal uridylyltransferase Cid1)
- cid11 (poly(A) polymerase Cid11)
- cid13 (cytoplasmic poly(A) polymerase Cid13)
- cid16 (poly(A) polymerase Cid16)
- cig1 (G1/S-specific B-type cyclin Cig1)
- clg1 (cyclin Clg1)
- cpc2 (40S ribosomal protein RACK1)
- csl4 (exosome subunit Csl4)
- cti1 (Cut3-interacting exosome subunit Cti1)
- dcp1 (mRNA-decapping complex regulatory subunit Dcp1)
- dcp2 (mRNA-decapping complex catalytic subunit Dcp2)
- dis3 (3'-5' exoribonuclease subunit Dis3)
- dis32 (3'-5'-exoribonuclease Dis32)
- edc1 (protein Edc1)
- fil1 (zf-GATA type transcription factor)
- fpb26 (fructose-2,6-bisphosphate 2-phosphatase)
- fzr2 (meiotic fizzy-related APC coactivator Fzr2)
- fzr3 (meiotic fizzy-related APC coactivator Fzr3)
- gcn2 (eIF2 alpha kinase Gcn2)
- iml1 (GATOR1-SEACIT GTPase activating complex subunit Iml1)
- ire1 (serine/threonine protein kinase Ppk4)
- lsm1 (mRNA-decapping complex subunit Lsm1)
- mfr1 (ubiquitin ligase Mfr1)
- mmi1 (YTH family RNA-binding protein Mmi1)
- mot2 (CCR4-Not complex subunit Mot2)
- mpf1 (meiotic PUF family protein 1)
- mpf2 (meiotic pumilio family RNA-binding protein Mpf2)
- mtr3 (exosome complex component mtr3)
- nhm1 (m7G(5')pppN diphosphatase)
- not1 (CCR4-Not complex subunit Not1)
- not11 (protein Not11)
- not2 (CCR4-Not complex subunit Not2)
- not3 (CCR4-Not complex subunit Not3/5)
- npr3 (Npr2/3 complex subunit Npr3)
- pabp (major poly(A) binding protein Pabp/Pab1)
- pan2 (poly(A)-specific ribonuclease complex subunit Pan2)
- pan3 (poly(A)-specific ribonuclease complex subunit Pan3)
- pdc2 (topoisomerase II-associated deadenylation-dependent mRNA-decapping factor)
- phx1 (DNA-binding transcription factor, stationary phase-specific Phx1)
- ppk26 (PAN complex subunit Ppk26)
- ppk31 (serine/threonine protein kinase Ppk31)
- ptc4 (mitochondrial serine/threonine protein phosphatase PP2C catalytic subunit Ptc4)
- puf1 (RNA-binding protein)
- puf2 (pumilio family RNA-binding protein Puf2)
- puf3 (pumilio family RNA-binding protein Puf3)
- puf4 (RNA-binding protein)
- puf5 (pumilio family RNA-binding protein Puf5)
- rcd1 (CCR4-NOT complex subunit Rcd1)
- rnc1 (RNA-binding protein Rnc1)
- rrp4 (exosome subunit Rrp4)
- rrp40 (exosome subunit Rrp40)
- rrp41 (exosome 3'-5' phosphorolytic exoribonuclease Rrp41)
- rrp42 (exosome subunit Rrp42)
- rrp43 (exosome subunit Rrp43)
- rrp45 (exosome subunit Rrp45)
- rrp46 (exosome subunit Rrp46)
- rrp6 (exosome 3'-5' exoribonuclease subunit Rrp6)
- rum1 (CDK inhibitor Rum1)
- sea2 (SEACAT complex subunit Sea2)
- ski2 (Ski complex RNA helicase Ski2)
- slp1 (ubiquitin ligase Slp1)
- SPOM_SPAC18B11.11 (GTPase-activating protein)
- SPOM_SPAC9E9.04 (bcap family protein)
- SPOM_SPBC9B6.11C (CCR4/nocturin family endoribonuclease)
- srw1 (substrate-specific mitotic G1 APC coactivator Srw1/Ste9)
- ste13 (DExD/H-box ATP-dependent RNA helicase DHH1)
- sup35 (eRF3-like class 2 translation release factor sup35)
- tor2 (TORC1 serine/threonine protein kinase Tor2)
- tsc2 (Rheb GAP, tuberin Tsc2)
- vts1 (RNA hairpin-binding protein)
- zfs1 (zinc finger protein)
